Organism: Homo sapiens
Source: DISEASES (Jensen lab), knowledge channel; confidence from 1 to 5

Genes annotated directly (1):
- CCN6 (cellular communication network factor 6): confidence 5, MedlinePlus

Term: progressive pseudorheumatoid arthropathy of childhood
A osteochondrodysplasia characterized by autosomal recessive inheritance with typical onset around 3 years of age, progressive severe degenerative joint disease, platyspondyly, epiphyseal enlargement but absence of inflammatory joint disease that has material basis in homozygous or compound heterozygous mutation in the CHST3 gene on chromosome 10q22.
Identifier: DOID:0090004
Synonyms: CCN6-RELATED CONDITION; PPAC; PPD; progressive pseudorheumatoid dysplasia; SEDT-PA; spondyloepiphyseal dysplasia tarda-progressive arthropathy syndrome
Parent terms: is a autosomal recessive disease; is a osteochondrodysplasia; is a arthropathy
